Organism: Homo sapiens
Source: Enrichr library Elsevier Pathway Collection
Set type: genes taking part in a curated pathway
Resource: http://www.transgene.ru/disease-pathways/

Genes (28):
AKT1, CASP1, CHUK, CTSB, IKBKB, IKBKE, IKBKG, IL1B, IL6, IRAK1, IRAK4, MAP3K7, MYD88, NFKBIA, NLRP12, NLRP3, P2RX7, PDPK1, PYCARD, RAC1, TICAM1, TICAM2, TIRAP, TLR2, TLR4,
TNF, TRAF6, TXNIP

Gene set: Familial Cold Autoinflammatory Syndrome 2
